Organism: Sus scrofa
Source: Gene Ontology annotations
Aspect: molecular function
Evidence codes: IEA electronic annotation

Genes annotated directly (1):
- SLC5A8 (solute carrier family 5 member 8): enables, IEA

Further genes annotated to more specific terms (2):
- SLC5A6 (solute carrier family 5 member 6)
- SLC6A8 (solute carrier family 6 member 8)

GO term: monocarboxylate:sodium symporter activity
Enables the transfer of a solute or solutes from one side of a membrane to the other according to the reaction: monocarboxylate(out) + Na+(out) = monocarboxylate(in) + Na+(in).
Identifier: GO:0140161
Parent terms: is a organic acid:sodium symporter activity; is a monocarboxylic acid transmembrane transporter activity
Child terms with annotated genes: creatine:sodium symporter activity (1); pantothenate:sodium symporter activity (1)
